Organism: Rattus norvegicus
Source: DrugCentral

Targets (6):
- Adra1a (adrenoceptor alpha 1A): pKd 6.7; gpcr
- Cpt2 (carnitine palmitoyltransferase 2): pIC50 4.1; enzyme
- Adra1b (adrenoceptor alpha 1B): pKd 6.7; gpcr
- Cpt1a (carnitine palmitoyltransferase 1A): pIC50 4.11; enzyme
- Cpt1b (carnitine palmitoyltransferase 1B): pIC50 4.96; enzyme
- Adra1d (adrenoceptor alpha 1D): pKd 6.7; gpcr

Compound: perhexiline
